GO0035085 cilium axoneme
Mus musculus, miEAA, miRWalk GO mature

microRNAs (9):
mmu-miR-124-3p, mmu-miR-136-5p, mmu-miR-17-5p, mmu-miR-181a-5p, mmu-miR-26a-5p, mmu-miR-340-5p, mmu-miR-425-5p, mmu-miR-7b-5p, mmu-miR-9-5p
